Disease: optic atrophy 5
Species: Homo sapiens
Database: GenCC gene-disease validity submissions
Identifier: MONDO:0012543

Genes (1):
- DNM1L (dynamin 1L): strong (autosomal dominant, G2P) PMID:28969390; strong (autosomal dominant, PanelApp Australia) PMID:17460227 PMID:28969390
